auditory receptor cell stereocilium organization
Rattus norvegicus, Gene Ontology annotations

A process that is carried out at the cellular level which results in the assembly, arrangement of constituent parts, or disassembly of a stereocilium. A stereocilium is an actin-based protrusion from the apical surface of auditory hair cells.

Identifier: GO:0060088
Synonyms: auditory receptor cell stereocilium organisation
Parent terms: is a inner ear receptor cell stereocilium organization; part of auditory receptor cell morphogenesis
Aspect: biological process
Evidence codes: IBA biological aspect of ancestor; IEA electronic annotation; ISO sequence orthology; ISS sequence or structural similarity

Genes annotated directly (8):
- Clrn2 (clarin 2): involved in, IEA; ISO
- Myo3a (myosin IIIA): involved in, IEA; ISO
- Myo3b (myosin IIIB): involved in, IEA; ISO
- Pdzd7 (PDZ domain containing 7): acts upstream of or within, ISO | involved in, IBA
- Sod1 (superoxide dismutase 1): acts upstream of or within, ISO | involved in, ISS
- Strc (stereocilin): acts upstream of or within, ISO | involved in, ISO
- Tprn (taperin): acts upstream of or within, ISO | involved in, IBA
- Whrn (whirlin): acts upstream of or within, ISO | involved in, IBA

Genes annotated directly: involved in, ISO (4):
Ankrd24 Pls1 Rest Ripor2

Genes annotated directly: acts upstream of or within, ISO (13):
Lhfpl5, Scrib, Tecta, Myo7a, Cdh23, Nherf1, Clic5, Clrn1, Grxcr1, Triobp, Pcdh15, Grxcr2, Atp2b2
